GO term: regulation of embryonic cell shape
Species: Mus musculus
Database: Gene Ontology annotations
Description: Any process that modulates the surface configuration of an embryonic cell.
Identifier: GO:0016476
Parent terms: is a regulation of cell shape; is a regulation of embryonic development
Aspect: biological process
Evidence codes: ISS sequence or structural similarity

Genes annotated directly (2):
- Septin7 (septin 7): involved in, ISS
- Wdpcp (WD repeat containing planar cell polarity effector): involved in, ISS
